Disease: NEPHRONOPHTHISIS 2
Species: Homo sapiens
Database: DisGeNET, curated associations
UMLS: C1865872
Class: Disease or Syndrome

Associated genes (8):
- INVS (inversin): score 0.96; CTD, GENOMICS_ENGLAND, ORPHANET, UNIPROT; 1 papers
- TTC21B (tetratricopeptide repeat domain 21B): score 0.40; ORPHANET; 1 papers
- NPHP3 (nephrocystin 3): score 0.33; ORPHANET; 2 papers
- CEP83 (centrosomal protein 83): score 0.31; ORPHANET; 1 papers
- NXPH2 (neurexophilin 2): score 0.30; GENOMICS_ENGLAND; 0 papers
- ZNF423 (zinc finger protein 423): score 0.30; ORPHANET; 1 papers
- ANKS6 (ankyrin repeat and sterile alpha motif domain containing 6): score 0.30; ORPHANET; 1 papers
- NEK8 (NIMA related kinase 8): score 0.30; ORPHANET; 1 papers
